Disease: retinitis pigmentosa 97
Species: Drosophila melanogaster
Database: Alliance of Genome Resources disease annotations
Description: A retinitis pigmentosa characterized by onset of night blindness and visual field defects in the first decade of life, with later onset of reduced visual acuity that has material basis in heterozygous mutation in the VWA8 gene on chromosome 13q14.
Identifier: DOID:0061110
Synonyms: RP97
Parent terms: is a autosomal dominant disease; is a retinitis pigmentosa
Evidence codes: IEA electronic annotation

Associated genes (1):
- c12.2 (c12.2): implicated via orthology, IEA based on VWA8 (Hsa)
